Transcription factor: ZNF275 (zinc finger protein 275)
Species: Homo sapiens
Database: DoRothEA, low-confidence levels D and E
Confidence scale: A (highest, curated) to E (lowest, predicted from motifs or co-expression)

Confidence E, positive mode of regulation (309):
AAR2 AASS ABLIM3 ACO1 ADAMTS15 ADPRH AFG3L2 ALDH1B1 ALDH6A1 ANO6 ARFGAP3 ARFGEF2 ARID1A ARNT2 ATMIN ATP10A ATP11A ATP8B2 ATPAF2 ATXN1L B4GALT3 BNIP2 C5orf22 C6orf89 C8orf33
CBS CCDC188 CCL28 CCNJ CCT6B CD300LG CELF2 CFAP221 CHAMP1 CHPF2 CIAO1 COA7 COPA CUL4A DAAM2 DAG1 DAZAP2 DDB1 DDX19B DDX24 DDX42 DENND5A DHX36 DHX38 DHX57
DHX8 DNAJC14 DNAJC24 DSTYK ECE1 EOGT EP300 ERVK3-1 EXOG FAF2 FAM168B FBXO38 FBXW2 FEN1 FGFRL1 FKBP4 FNIP2 FUBP3 FUT4 FZD4 GAB3 GALNT2 GCC1 GLG1 GNAZ
GNE GOLGA5 GOLGB1 GOSR1 GPR75 GRB10 GRB2 GREB1 GRIN2C GRM2 GSPT2 GTF3C4 GUK1 H2AC6 H2BC11 H2BC26 H2BC5 HACL1 HAUS2 HERC1 HIPK2 HLA-B HLA-F ICE1 IL6ST
IPO5 IPO9 IQCN JCAD KBTBD4 KCNB1 KDM3B KDM4B KDR KIAA0232 KIAA1143 KIFBP KIRREL1 KLHL42 KMT2D LANCL2 LCMT2 LHFPL2 LIFR LIN52 LRP5 LTBP1 M6PR MACO1 MACROH2A1
MAN2A2 MAP7D3 MARCHF6 MASP2 MC2R MDC1 MECP2 MED1 MED29 MGRN1 MIA3 MIEF1 MOAP1 MON1B MRC1 MT-ND5 MT-ND6 MTMR6 MTOR MYADM NDFIP1 NDUFA13 NFIC NFX1 NID1
NOL9 NONO NSRP1 NUDT16 NUP214 NUP50 OAZ1 OCRL PABPC4 PCSK7 PCYT1A PGAP2 PHETA2 POLR2B POLR3C PORCN PPCDC PPP1R16B PPP1R8 PRDM11 PRDX6 PRKAG2 PRPF8 PRRC2B PTPRG
PTPRM QNG1 QRICH1 RAD54L2 RBBP4 RBBP7 RBM15B RBMS2 RBMXL1 RERE RFLNB RHOBTB2 RHOBTB3 RHOU RIPK1 RMP64 RNF103 RNF115 RNF31 RPA1 RPS6KA2 RPTOR RSPH4A RTL6 SAMHD1
SEC22C SEC62 SEC63 SECISBP2L SEL1L SERF2 SIK2 SIN3A SLC19A2 SLC23A2 SLC25A18 SLC25A38 SLC25A46 SLC35B4 SLC41A1 SLC7A6 SLC9D1 SMARCA1 SNAP29 SNIP1 SNRNP200 SNX8 SPARCL1 SPRTN SRPRA
STARD8 STYXL1 SUMO3 SUPT16H SUPT6H SYT7 TACC1 TADA2B TAF5L TBCEL TBP TBX6 TCEAL3 TECTA TFB1M TFDP2 TFIP11 TGFBRAP1 TGOLN2 TMEM192 TMEM198 TMEM220 TMEM245 TMEM248 TMEM252
TMEM86A TMX4 TP53BP2 TPR TRIB2 TRIM24 TRIM26 TRIM32 TRIM33 TRIM39 TRIM7 TRIO TRMT6 TSPYL5 TSTD2 UBR7 USP13 USP16 USP22 USP24 USP8 VPS26C WASF3 WBP11 WDR35
WRN XPO4 XRN2 XYLT1 YPEL1 ZBED3 ZBTB24 ZBTB39 ZBTB8A ZC3H12C ZC3H13 ZC3H7B ZFP92 ZHX3 ZIK1 ZKSCAN2 ZKSCAN8 ZMIZ1 ZNF155 ZNF281 ZNF287 ZNF304 ZNF324 ZNF441 ZNF518B
ZNF587B ZNF629 ZNF689 ZNF699 ZNF778 ZNFX1 ZSCAN25 ZSWIM5 ZZEF1
